Golgi to plasma membrane transport (GO:0006893)
Caenorhabditis elegans, WormEnrichr library GO Biological Process AutoRIF

Set type: genes linked to the term through PubMed papers that mention both

Genes (70):
- ain-1 (ALG-1 INteracting protein)
- ajm-1 (Apical junction molecule;Apical junction molecule ajm-1)
- alg-1 (Protein argonaute-1)
- cccp-1 (CARD domain-containing protein)
- cdc-42 (Cell division control protein 42 homolog)
- che-14 (SSD domain-containing protein)
- crp-1 (Cdc-42 Related Protein)
- dkf-1 (Serine/threonine-protein kinase dkf-1)
- dma-1 (LRRCT domain-containing protein)
- dpy-23 (AP-2 complex subunit mu)
- exoc-8 (Exocyst component Exo84 C-terminal domain-containing protein;PH domain-containing protein)
- gck-1 (Germinal center kinase 1;non-specific serine/threonine protein kinase)
- gcy-9 (Receptor-type guanylate cyclase gcy-9)
- glp-1 (glp-1/Notch intracellular domain)
- glr-1 (Glutamate receptor 1)
- hid-1 (Protein HID1)
- hpo-30 (Clc-like protein)
- ifb-2 (Intermediate filament protein ifb-2)
- ipla-1 (Intracellular phospholipase A1)
- kri-1 (FERM domain-containing protein)
- lin-10 (Protein lin-10)
- lin-12 (lin-12/Notch intracellular domain)
- maa-1 (ACB domain-containing protein)
- mig-14 (Protein wntless homolog)
- mrck-1 (Serine/threonine-protein kinase mrck-1;non-specific serine/threonine protein kinase)
- mtm-6 (Phosphatidylinositol-3,5-bisphosphate 3-phosphatase MTMR6;phosphatidylinositol-3,5-bisphosphate 3-phosphatase)
- mtm-9 (Myotubularin-related protein 9)
- ncs-4 (EF-hand domain-containing protein)
- ncs-5 (EF-hand domain-containing protein)
- ncs-7 (EF-hand domain-containing protein)
- nhx-2 (Na(+)/H(+) exchanger protein 2)
- par-6 (Partitioning defective protein 6)
- pept-1 (Peptide transporter family 1)
- pkc-3 (Protein kinase C-like 3)
- pst-2 (Adenosine 3'-phospho 5'-phosphosulfate transporter 2)
- rab-10 (Ras-related protein Rab-10)
- rab-5 (small monomeric GTPase)
- rab-6.1 (Ras-related protein rab-6.1)
- rab-6.2 (Ras-related protein rab-6.2)
- rei-1 (Guanine nucleotide exchange factor rei-1)
- ric-19 (Resistance to inhibitors of cholinesterase protein 19)
- rme-1 (Dynamin-type G domain-containing protein)
- rme-2 (EGF-like domain-containing protein)
- rme-8 (J domain-containing protein)
- rsd-3 (ENTH domain-containing protein)
- samt-1 (Molybdate-anion transporter)
- sec-23 (Protein transport protein SEC23)
- sec-8 (Exocyst complex component 4)
- sel-2 (Putative neurobeachin homolog)
- sel-9 (Suppressor/enhancer of lin-12 protein 9)
- shl-1 (BTB domain-containing protein)
- snx-1 (PX domain-containing protein)
- snx-3 (Sorting nexin-3)
- spe-10 (Palmitoyltransferase spe-10)
- sqv-1 (UDP-glucuronate decarboxylase)
- sqv-3 (Xylosylprotein 4-beta-galactosyltransferase)
- sqv-7 (UDP-sugar transporter sqv-7)
- srf-3 (UDP-galactose/UDP-N-acetylglucosamine transporter srf-3)
- tgn-38 (Trans-Golgi network integral membrane protein 2)
- toca-1 (Transducer of Cdc42-dependent actin assembly protein 1 homolog)
- toca-2 (Transducer of Cdc42-dependent actin assembly protein 2 homolog)
- txl-1 (Thioredoxin-like protein)
- unc-101 (AP-1 complex subunit mu-1-I;MHD domain-containing protein)
- unc-108 (Ras-related protein Rab-2)
- unc-16 (JNK-interacting protein)
- unc-46 (Lysosome-associated membrane glycoprotein 5)
- unc-47 (Vesicular GABA transporter)
- vps-35 (Vacuolar protein sorting-associated protein 35)
- vps-52 (Vacuolar protein sorting-associated protein 52 homolog)
- wve-1 (WH2 domain-containing protein;Wiskott-Aldrich syndrome protein family member)
